Organism: Homo sapiens
Source: ChEA3 tissue library, hematopoietic
Content: genes co-expressed with the factor in samples of this tissue

Co-expressed genes (300):
RP11-443C10.3 CDY11P RP11-54J7.2 AP000859.4 RP13-157F18.2 RP13-225O21.5 RP5-884M20.4 OR2H1 NDUFS5P6 LL22NC03-24A12.8 OR2P1P HMGN2P4 SPACA1 OR7E85P TCP11X2 MTCO2P15 CTD-2503O16.3 CTC-518B2.8 RP11-799D4.1 RP11-42L13.3 BRS3 VTA1P1 ABHD17AP9 TPST2P1 OR10J4
FOXE3 GAGE12E KRTAP10-3 RP11-432I13.6 AC087163.2 CUBNP2 NRP1 CTD-2503O16.1 MAGEA5P FOXL2NB RP11-1003J3.1 ZNF407 AC087499.7 FGF1 XIRP2 COX6B1P7 RP11-357J22.1 ADGRD2 RP11-807H22.6 RP11-168J5.2 RPL3L MTCO2P9 RP11-624J6.2 TRIML1 ARHGEF10
AC104651.2 RHBDD3 CYCSP39 C22orf31 ADGRG7 LRRC1 TUBB8P7 OR4A16 ERVFRD-1 OR10J1 FRAS1 PRKAG1 AC010980.2 MTND6P20 VN2R10P COL15A1 PLG HSPD1P6 ASB15 KRT8P24 MTND4P19 CTC-479C5.6 RP11-817O13.1 ABHD1 HSP90AB7P
TMPOP1 DCDC2C NPM1P42 RP11-226P1.1 NIFKP7 CTC-457E21.5 OR4A13P MTCL2 SEL1L2 SDS RIOK3P1 SLC34A2 TPTE2P3 SLC11A1 ASPSCR1 OR7E19P MSGN1 RPSAP38 RP4-717M23.2 FOXP1 SH2D7 DTWD1 RP5-981L23.2 TRAV10 CNDP1
SYT14 RP3-403A15.5 ELOCP24 AC009237.4 AC018892.8 RP11-64C12.7 RFESDP1 CCDC169 KRT76 RPL29P32 RP4-742C19.12 ZP3RP RP11-574M7.2 RWDD2A AK7 SAMD4A PCSK5 IFNA4 CDH15 KB-1517D11.2 TMEM40 DRD3 CREB3L1 LRRC69 COX6B2
RDH16 PDE6C RP11-325O24.2 CHMP1B2P RP11-533K9.3 TMCC3 RP11-153I24.5 PLRG1 NRP2 EYA4 GJC1 CENPUP1 CCDC158 LINC02914 KRTAP13-2 SLC5A4 SNTN TTC22 RP1-27O5.3 TPTE2P2 NSUN5P1 RP11-340E6.1 FP325331.1 SHCBP1L RP11-674I16.2
MYOZ3 KB-1980E6.2 ZNHIT1 CPA1 RP11-252A24.2 CDC20B ACTG1P9 OR2S2 STARD10 NT5C3B MRPS5 CLCN5 MLECP1 RP11-151H2.1 CTAGE4 KDM2B ETF1P3 OR6C5P GAPDHP48 MTCO1P25 PLCXD1 TRIM13 AMBN IARS2P1 SLC17A4
TBL1XR1 AC156455.2 FANCA CYP3A5 UNC93A PANX3 RP11-397K18.1 USP9YP10 CIROZ FGF5 OR9S24P LA16C-431H6.6 UBTFL5 MOBP SLC60A2 RP11-348H3.2 GPR37L1 TAS2R64P HMGB3P8 CSPG4P12 OR7A5 WFDC1 RP11-551L14.4 RP11-681L4.2 RP11-542E6.3
VPS37B CCDC127 NIT1 RP4-701O16.5 EVPL SPMIP8 MS4A10 MYBPC2 ERBB2 HYAL4 SCGB2A2 SMIM12 SPMIP9 MAP3K15 FAM228B RP11-973N13.2 ZFR2 SPIRE1 BNIP3P41 GALM PCTP POFUT3 LSM3P2 CCDC90B GALC
AC103564.6 BTF3L4P3 UVRAG SEC14L3 AC005281.1 IGHVII-30-43 CECR7 P3H1 PRLHR GFOD2 RBFA NT5DC3 AP1S3 SETP12 FBXO48 GPR85 ARHGAP28 LBX1 THAP12P2 CFAP52 FMO8P ZNF273 ST13P16 FRA10AC1 OR8I2
CUX2 RP3-509I19.6 ZNF554 GPX5 SLC27A5 DMRTC2 TPRKBP1 SLC14A2 REM1 CHGB RP11-420H19.1 NLGN4X DNAAF1 OR1B1 RP1 ZSCAN23 ECT2L OFCC1 FAM197Y7 PDZD7 ATP5PBP4 SSTR4 SLC35A3 HYKK SYTL2
ANKRD33 FAM153CP RP11-438P9.2 EFCAB3 GABRA2 SIX3 EXD1 ALG11 KIF6 HYLS1 MSH2 ZNF585B DMKN PLOD3 ZNF541 UMOD FAM217B ZCCHC9 OR7E15P KRT8P29 RPP14 RP13-565O16.2 LRP12 IFNA13 HTR3D

Transcription factor: ZNF589 (zinc finger protein 589)
